Structure: adult maxillary nerve
Species: Drosophila melanogaster
Database: Alliance of Genome Resources curated wild-type expression
Description: Mixed sensory-motor nerve that innervates the adult gnathal ganglion (GNG) (Ito et al., 2014). It contains ~120 axons from the sensory cells of the maxillary appendages entering the maxillary neuromere of the GNG and GNG motor axons traveling to maxillary musculature (Nayak and Singh, 1985; Ito et al., 2014). The maxillary nerve is fused with the labial nerve for much of its length, forming the maxillary-labial nerve (Ito et al., 2014).
Identifier: FBbt:00004043
Synonyms: MXN; MxN
Parent terms: is a subesophageal nerve; is a maxillary nerve; part of adult head

Genes expressed here (3):
- Eaat2 (Excitatory amino acid transporter 2): (adult stage, in situ reporter) PMID:21484805
- Lk (Leucokinin): (adult stage, in situ reporter) PMID:19941006; (adult stage, immunohistochemistry) PMID:19941006
- NaCP60E (Na channel protein 60E): (adult stage, immunohistochemistry) PMID:12488978
